# phagophore assembly site membrane (GO:0034045)

Organism: Rattus norvegicus
Source: miEAA, GO Annotations indirect mature

microRNAs (1):
rno-miR-152-3p
